Organism: Homo sapiens
Source: MSigDB 2026.2.Hs, GO biological process

Members (938):
APOBEC3B, SIRT7, TAF5, BAX, ALKBH3, FUS, CDCA5, ORC4, SENP3, SMOC2, ESCO2, UBE2T, SGF29, SP100, MMS22L, REXO4, H1-10, TADA2B, PDGFB, ENPP7, DNASE1, MYC, NPAS2, GLRX2, RBBP8,
PMS2, CDKN1B, RNF8, HNRNPD, COMMD1, TEX19, DHFR, POLA1, TIPIN, FAN1, PRIM2, SIRT1, DCLRE1C, PINX1, DYRK1A, NSMCE3, IHO1, PARP9, RNF212, CETN2, SUPT20H, NABP2, NABP1, CTBP1-DT, FANCF,
RAD23B, GTF2H2, SPIRE1, GTF2H1, GADD45A, FGFR4, NEURL4, H1-5, CENPX, PMS2P6, SPO11, KDM1A, CBS, APLF, FBH1, TP73, PCNA, NSD2, POLE, CHTF18, TIMELESS, YEATS4, SHLD1, RPA4, DPF1,
CHD1L, NEK7, PSMC3IP, GLI1, SLC30A9, POT1, SETD2, DACH1, PPP4R3B, HNRNPU, PRIM1, FANCA, MAP3K4, EME2, EP400, FOXM1, RECQL, E2F7, SMC5, KAT2A, CDKN1A, MEIOB, SETD7, SMARCC2, DHX36,
CHEK2, SMCHD1, HSP90AA1, NCAPH, BABAM1, RNF138, SLF2, XPA, SMC6, GTF2H2C_2, USP44, NTHL1, H1-6, CYREN, TCP1, TFRC, MIR221, EPC2, CUL2, BOD1L1, CBX8, KMT5A, ALKBH1, HDAC10, SLX4,
SMG5, RFC1, TWIST1, DCLRE1B, NPM1, NSMCE4A, NVL, CREBBP, DFFA, EME1, PMS2P5, PDS5B, HDGFL2, UBE2V2, DNASE1L2, SUPT6H, PURA, RRM2B, ZCWPW1, RNF4, ATAD5, BRCA2, CCNH, DKC1, PPP1CA,
NEK2, H1-4, MARCHF6-DT, DEK, ORC5, PSMB5, CNOT12, SUB1, TOP3A, APOBEC3A, APTX, EREG, MEAF6, POLD3, BRD8, SMARCB1, REDIC1, SYNCRIP, C1orf146, APEX2, DCP2, ZBTB7A, MRNIP, ING4, KAT2B,
OBI1, ZSCAN4, TP53, AP5Z1, JADE1, ALKBH2, MCM6, KHDC3L, SWI5, RPA1, VPS72, WAPL, MC1R, TYMS, XRCC1, PSMB1, CHRNA4, CDK7, H1-3, CDK9, GDF2, ATM, RIF1, CCR6, ZMYND8,
ATXN7, WDR33, HMGB2, C1QBP, POLG2, UHRF1, MAPKAPK5, HMGB1, POLA2, TENT4A, BARD1, ACTL6B, SETMAR, RNF111, SSBP1, ENDOG, FANCG, SYCE1, SPIDR, PGBD5, ATRX, SHMT1, RBMS1, EID3, SYCP1,
HLTF, PAXIP1, LIG3, RAD51, TNFSF4, MSH3, EXOSC5, DHX9, FAM168A, UVRAG, KCNK2, INO80, FTO, RUVBL1, H1-9P, ANKLE1, CECR2, PDS5A, SMARCD1, HELLS, POLR2I, DNA2, HMCES, KRABD2, PSMA3,
TEX15, SMARCAD1, TSPYL2, DPF2, MNAT1, EYA3, PIF1, ZRANB3, DNASE1L3, TOP2A, HPF1, SFPQ, MCMBP, PARP2, DSCC1, VCPIP1, LRRC34, DDX1, KLHDC3, CCT8, FBXO5, NUDT1, SMC3, HMGA2, PKIB,
MSH2, RNF212B, CLCF1, TNP1, PSMB4, TAF7, CDC7, DHFRP1, HNRNPA1, PSMD14, BRCC3, ANKRD31, DBF4, FANCB, SPATA22, BATF, CEBPG, NME8, POLK, POLD2, AKT1, CIB1, NHP2, PSMA1, FANCM,
UIMC1, TADA1, MRE11, MLH1, DNASE2, CASP3, ERCC6L2, GTF2H4, SMARCA5, MAPK15, ORC6, USP47, HNRNPAB, TOP3B, PMS1, MBTD1, LIG1, RUVBL2, SRC, ARID1A, GAR1, PARP3, TP53BP1, USP7, MSH4,
SLX1B, DONSON, MSH5, YLPM1, MGMT, KDM4D, RAD50, PCLAF, TOP2B, DPF3, PDGFRB, MTA1, GINS1, AURKB, BCL7B, HTATSF1, ZSWIM7, UCN, APEX1, HROB, MEN1, PTK6, ATF1, MCMDC2, PPP4R2,
AGER, AUNIP, GTF2H5, SLX1A, NFRKB, PSMA6, ATXN3, RFC5, TIGAR, USP9X, TEX11, USP22, PSMA2, NOP10, CTC1, POLM, ACTR8, SMARCA4, E2F8, RAD21, TICRR, TONSL, OGG1, CTNNB1, ENSG00000274276,
RAD1, KDM2A, UVSSA, NME1, RAG1, DNASE1L1, GINS2, SF3B5, TDG, ORC3, XRCC5, GINS3, NOC3L, RAD51C, STOX1, VCP, PSMA4, CDT1, MAD2L2, PSMA7, ORC2, SHLD2, HSF2BP, BACH1, PTGES3,
ASCC3, NAP1L1, NME3, RAD9A, TBRG1, DDB2, POLE4, JADE3, ELOC, ERCC6, SMC4, KPNA1, RMI2, KMT5C, RNASEH1, PCYT1A, HELB, H1-7, XRCC4, CINP, FANCD2, NUGGC, TAF6L, FAAP24, LIG4,
SMG1, TDP2, UBR2, ABL1, FAAP20, UBE2V1, SUPT3H, PMS2P3, CDKN2D, ASCC2, INO80B, HUWE1, PRIMPOL, XRCC3, HNRNPC, SMARCE1, PARP10, CCDC117, CCT5, POLRMT, NME5, H1-2, CDC34, TOP6BL, PARG,
PIAS4, H1-0, PSMB6, PARP1, XRCC6, DTL, EXO5, GINS4, RAD51B, TCF7L2, EHMT2, NOX4, MCM9, HMBOX1, DCTPP1, RAD54L, DDB1, OTUD4, TAF12, MAPK3, FEN1, POLL, TERF2IP, METTL4, KIN,
HSP90AB3P, RPS3, WAS, MUTYH, INTS3, BCL7C, ANKRD17, FH, PML, TOPBP1, NOP53, POLN, DMAP1, SMC2, AXIN2, HNRNPA2B1, CSNK2A2, ERCC4, ARID1B, DFFB, EXOSC3, KLHL15, RMI1, PWWP3A, AFG2B,
NME7, SMARCD2, NFKBIZ, PELI1, CUL4B, HSP90AB1, RAD18, SWSAP1, TAF9, RNF168, RAD23A, RBBP6, PSMB2, LRR1, OTUB1, CCT2, EYA2, PHF10, NUDT16L1, RBX1, S100A11, H1-1, SLFN11, RADX, PRPF19,
POGZ, TOP1, APOBEC1, APOBEC3D, KAT7, SYCE2, CGAS, CDK1, ASF1A, TRAIP, APOBEC3H, SF3B3, RAD51D, SMG6, MCM10, MYO18A, MAPK1, BRCA1, GTF2H2C, USP10, EP300, ADRA2A, FMR1, IL10, DMC1,
ZBTB38, WRN, ATRIP, MPND, FBXO4, TRIM28, PSME4, SKP2, SMUG1, ZFYVE26, PAXX, EYA1, DNTT, TAF2, WDHD1, SYCP2, BIVM, ASCC1, TNFSF13, NIBAN2, ORC1, EXO1, NIPBL, UNG, PLK1,
TDP1, SPIRE2, CCT6A, RAD9B, RFC3, ERCC8, FANCE, REC8, TENT4B, USP45, GNL3, POLI, WHR1, TNFAIP1, PPP4R3C, MCM3, AICDA, DUSP1, ZBTB1, VPS54, THAP9, PARK7, CIDEA, BRD9, CACYBP,
PSMB7, SHLD3, PRDM9, GEN1, HDAC8, CCT3, SET, ERCC6L, TDRD3, ZBTB48, YY1, PTMS, SLF1, PRKCD, KAT5, APOBEC3F, EXOSC4, DSP, CDK2AP1, UBE2B, CSNK2A1, HMGA1, NEIL2, TGFB1, H2AX,
TAF5L, CDC25A, H2AC25, MCM8, XPC, CNTD1, TCF3, MND1, UBE2N, UCHL5, RECQL5, PRKDC, RCHY1, TINF2, WEE1, USP1, TWNK, HSF1, AIRIM, HMGB3, FAM111A, MAGEF1, DCLRE1A, CHEK1, SAMHD1,
ASTE1, POLH, ING3, ZNF365, POLD1, WRNIP1, RNASEH2A, REC114, TRRAP, SYCE3, UBQLN4, ERCC3, PMS2P1, GTPBP4, UCHL3, RNASEH2B, TNKS, TREX2, INO80D, PRKCQ, HTR2A, BAZ1A, MCM5, BRPF3, ZNF827,
DICER1, EEPD1, MGME1, EYA4, CSNK2A3, NHEJ1, CHTF8, INO80E, ZPR1, ATXN7L3, BTG2, TNF, PPP1R10, INIP, RFWD3, XRCC2, FANCL, LMNA, CD40LG, LRWD1, NSMCE2, RNF126, EXOG, TEX12, ACTB,
DUT, CUL4A, MCIDAS, MEI4, CCNB1IP1, TEX264, TADA3, IL6, CDK2, EPC1, AP5S1, ANP32A, GMNC, GIN1, RAD17, MEIOC, JADE2, FANCC, POLE3, CNBP, ADPRS, NPM2, EXOSC10, POLQ, ING5,
PSMB3, RFC2, M1AP, GTF2H3, KIF22, OOEP, FIRRM, SMARCC1, ACVRL1, RTEL1, AKTIP, PHIP, GMNN, SMC1A, USP51, BRME1, FMN2, IL7R, HCRT, REV3L, DNASE2B, IL4, POLE2, PSMA5, ACD,
RAG2, CHD4, MCM2, DBF4B, GCNA, LTO1, TMEM161A, CDC6, RRM2, UBE2A, TAF6, CDADC1, MORF4L2, APOBEC3C, KPNA2, HUS1, HFM1, CARM1, FGF2, MSH6, MORF4L1, TEP1, KMT5B, TRIP13, SIRT6,
AFG2A, PRKD2, SPRTN, HINFP, USP3, PRMT1, PPP5C, MLH3, ETAA1, ZNF668, SYCP3, IFFO1, HUS1B, TERT, RIOX1, ERCC1, UPF1, ATP23, PPP4R3A, ACTL6A, ELOF1, HELQ, STN1, SANBR, WRAP53,
MRGBP, BLM, NSMCE1, FAM111B, ID3, NAT10, NBN, FBXO6, CCT4, SUPT7L, BRIP1, INO80C, WDR48, TAF4, DYNLL1, USP43, CSNK1E, TAF10, RFC4, ELOB, TTF2, SMARCAL1, TNKS2, RAD52, ENY2,
CENPS, ACTR2, WIZ, ARID2, HORMAD1, CCNA2, TERF2, TERF1, ISG20, PARP4, PALB2, WDR18, A1CF, BCL7A, FGF10, EXOSC6, POLDIP2, BABAM2, POLB, DTX3L, TK1, GNL3L, PARPBP, SUMO1, H1-8,
EGFR, SCAND3, HSPD1, BRD7, PPP4C, TOP1MT, RPA2, ANKRD1, MBD4, DDX11, GGN, POLG, KLF4, XAB2, ABRAXAS1, CHRAC1, GRWD1, TREX1, RAN, MAP2K7, RHNO1, CCT7, PBRM1, TEN1, APOBEC3G,
MCM7, MCM4, MPG, C14orf39, ESCO1, FAAP100, RECQL4, KCTD13, USP37, PNKP, XRN1, SMARCA2, NUDT15, NYNRIN, UBE2U, NEIL1, REV1, TFIP11, XNDC1N, VEGFA, PARN, NT5M, SFR1, HGF, NUCKS1,
FAF1, GLI2, SMARCD3, RNF169, POLD4, RNASEH2C, BKGD, SLC15A4, TFPT, RPA3, SHOC1, FANCI, RAD51AP1, MACROH2A1, MUS81, ZGRF1, NPPC, DCAF1, ERCC2, ATR, CDC45, RAD54B, NAF1, BCL6, MCRS1,
PRKCG, RRM1, SUPV3L1, PRMT6, SETX, ERCC5, FOXL2, NEIL3, DOT1L, FIGNL1, ACTR5, RAD21L1, EXD2

Gene list: GOBP_DNA_METABOLIC_PROCESS
DNA metabolic process
Exact source: GO:0006259
